GO term: prenylated protein catabolic process
Species: Canis lupus familiaris
Database: Gene Ontology annotations
Description: The chemical reactions and pathways resulting in the breakdown of prenylated proteins.
Identifier: GO:0030327
Synonyms: prenylated protein breakdown; prenylated protein catabolism; prenylated protein degradation
Parent terms: is a modification-dependent protein catabolic process
Aspect: biological process
Evidence codes: IBA biological aspect of ancestor; IEA electronic annotation

Genes annotated directly (2):
- PCYOX1 (prenylcysteine oxidase 1): involved in, IBA; IEA
- PCYOX1L (prenylcysteine oxidase 1 like): involved in, IBA; IEA
